signal recognition particle
Homo sapiens, Gene Ontology annotations

A complex of protein and RNA which facilitates translocation of proteins across membranes.

Identifier: GO:0048500
Parent terms: is a ribonucleoprotein complex; part of cytoplasm
Child terms with annotated genes: signal recognition particle, endoplasmic reticulum targeting (162)
Aspect: cellular component
Evidence codes: IDA direct assay; IEA electronic annotation

Genes annotated directly (6):
- SRP14 (signal recognition particle 14): part of, IEA
- SRP19 (signal recognition particle 19): part of, IDA PMID:27899666; IEA
- SRP54 (signal recognition particle 54): part of, IEA
- SRP68 (signal recognition particle 68): part of, IDA PMID:27899666
- SRP72 (signal recognition particle 72): part of, IDA PMID:27899666; IEA
- SRP9 (signal recognition particle 9): part of, IEA

Further genes annotated to more specific terms (156):
LOC105369631, Homo sapiens (human) Metazoan signal recognition particle RNA (ENSG00000276213.1), Homo sapiens (human) Metazoan signal recognition particle RNA (ENSG00000275975.1), Homo sapiens (human) Metazoan signal recognition particle RNA (ENSG00000275808.1), Homo sapiens (human) ncRNA, Homo sapiens (human) Metazoan signal recognition particle RNA (ENSG00000274660.1), Homo sapiens (human) Metazoan signal recognition particle RNA (ENSG00000274711.1), Homo sapiens (human) Metazoan signal recognition particle RNA (ENSG00000276096.1), Homo sapiens (human) Metazoan signal recognition particle RNA (ENSG00000278250.1), Homo sapiens (human) Metazoan signal recognition particle RNA (ENSG00000277308.1), LINC00578, GNPNAT1-DT, Homo sapiens (human) Metazoan signal recognition particle RNA (ENSG00000277233.1), Homo sapiens (human) HSALNT0388429, Homo sapiens (human) Metazoan signal recognition particle RNA (ENSG00000278459.1), Homo sapiens (human) HSALNT0302832, LOC112268239, Homo sapiens (human) non-protein coding lnc-SMTN-2:1, SNAP25-AS1, LOC100507443, Homo sapiens (human) Metazoan signal recognition particle RNA (ENSG00000278701.1), Homo sapiens (human) HSALNT0276967, Homo sapiens (human) Metazoan signal recognition particle RNA (ENSG00000276782.1), MID1IP1-AS1, LOC105374981,
CTTN-DT, Homo sapiens (human) Metazoan signal recognition particle RNA (ENSG00000275978.1), LOC105374041, LINC00391, RN7SL2, Homo sapiens (human) Metazoan signal recognition particle RNA (ENSG00000274883.1, ENSG00000275602.1, ENSG00000277055.1), LINC02102, Homo sapiens (human) HSALNT0174132, Homo sapiens (human) Metazoan signal recognition particle RNA (ENSG00000278702.1), Homo sapiens (human) Metazoan signal recognition particle RNA (ENSG00000276713.1), Homo sapiens (human) HSALNT0357127, ELF2-DT, Homo sapiens (human) Metazoan signal recognition particle RNA (ENSG00000274206.1), CSTF3-DT, LOC101928510, Homo sapiens (human) HSALNT0282329, Homo sapiens (human) HSALNT0003391, Homo sapiens (human) Metazoan signal recognition particle RNA (ENSG00000273846.1), Homo sapiens (human) Metazoan signal recognition particle RNA (ENSG00000274079.1), Homo sapiens (human) Metazoan signal recognition particle RNA (ENSG00000276396.1), Homo sapiens (human) Metazoan signal recognition particle RNA (ENSG00000273975.1), RN7SL3, Homo sapiens (human) Metazoan signal recognition particle RNA (ENSG00000276645.1), DENND6A-DT, Homo sapiens (human) Metazoan signal recognition particle RNA (ENSG00000274357.1),
RCAN2-DT, Homo sapiens (human) Metazoan signal recognition particle RNA (ENSG00000277446.1), Homo sapiens (human) non-protein coding lnc-ASXL1-1:1, LOC105371756, Homo sapiens (human) Metazoan signal recognition particle RNA (ENSG00000196274.5), Homo sapiens (human) Metazoan signal recognition particle RNA (ENSG00000277127.1), LOC124903997, Homo sapiens (human) Metazoan signal recognition particle RNA (ENSG00000277740.1), Homo sapiens (human) HSALNT0405161, Homo sapiens (human) Metazoan signal recognition particle RNA (ENSG00000277168.1), Homo sapiens (human) Metazoan signal recognition particle RNA (ENSG00000273979.1), Homo sapiens (human) novel transcript, antisense to SLC2A11, Homo sapiens (human) Metazoan signal recognition particle RNA (ENSG00000273950.1), Homo sapiens (human) Metazoan signal recognition particle RNA (ENSG00000275680.1), LOC107987043, Homo sapiens (human) Metazoan signal recognition particle RNA (ENSG00000275362.1), Homo sapiens (human) non-protein coding lnc-STX8-1:10, MIR217HG, Homo sapiens (human) Metazoan signal recognition particle RNA (ENSG00000274135.1), Homo sapiens (human) Metazoan signal recognition particle RNA (ENSG00000203573.4), SDHAP2, Homo sapiens (human) Metazoan signal recognition particle RNA (ENSG00000278109.1), Homo sapiens (human) HSALNT0279325, Homo sapiens (human) Metazoan signal recognition particle RNA (ENSG00000203411.3), Homo sapiens (human) Metazoan signal recognition particle RNA (ENSG00000277668.1),
APTR, INTS6-AS1, Homo sapiens (human) Metazoan signal recognition particle RNA (ENSG00000278785.1), Homo sapiens (human) HSALNT0388430, Homo sapiens (human) Metazoan signal recognition particle RNA (ENSG00000276123.1), Homo sapiens (human) HSALNT0278727, BHLHE40-AS1, Homo sapiens (human) Metazoan signal recognition particle RNA (ENSG00000273986.1), Homo sapiens (human) Metazoan signal recognition particle RNA (ENSG00000277250.1), Homo sapiens (human) non-protein coding lnc-ELMOD2-2:1, Homo sapiens (human) Metazoan signal recognition particle RNA (ENSG00000273524.1), Homo sapiens long non-coding RNA NONHSAT192703.1, ABR-AS1, LOC107984704, Homo sapiens (human) HSALNT0279327, Homo sapiens (human) Metazoan signal recognition particle RNA (multiple genes), LOC105378179, Homo sapiens (human) non-protein coding lnc-LRR1-1:1, Homo sapiens (human) non-protein coding lnc-FNDC10-1:6, Homo sapiens (human) Metazoan signal recognition particle RNA (ENSG00000276532.1), SBF2-AS1, LOC124901404, Homo sapiens (human) non-protein coding lnc-STX8-1:4, Homo sapiens (human) Metazoan signal recognition particle RNA (ENSG00000280502.1, ENSG00000281029.1), Homo sapiens (human) Metazoan signal recognition particle RNA (ENSG00000276988.1),
Homo sapiens (human) novel transcript, antisense to ARL15, Homo sapiens (human) Metazoan signal recognition particle RNA (ENSG00000275587.1, ENSG00000278770.1), Homo sapiens (human) Metazoan signal recognition particle RNA (ENSG00000276359.1), LINC02363, LOC124903629, RN7SL1, LOC105376325, LINC03117, LOC105371143, LOC124909475, Homo sapiens (human) Metazoan signal recognition particle RNA (ENSG00000276525.1), LINC02245, LINC02304, JPX, COPB2-DT, Homo sapiens (human) non-protein coding lnc-STX8-1:7, SEC24B-AS1, Homo sapiens (human) Metazoan signal recognition particle RNA (ENSG00000273725.1), Homo sapiens (human) HSALNT0229752, Homo sapiens (human) Metazoan signal recognition particle RNA (ENSG00000283438.1), Homo sapiens (human) Metazoan signal recognition particle RNA (ENSG00000277473.1), Homo sapiens (human) novel transcript, TRPM7-DT, LOC124903341, LOC105378224,
Homo sapiens (human) Metazoan signal recognition particle RNA (ENSG00000277605.1), LINC00310, Homo sapiens (human) Metazoan signal recognition particle RNA (ENSG00000277118.1), Homo sapiens (human) Metazoan signal recognition particle RNA (ENSG00000277141.1), Homo sapiens (human) non-protein coding lnc-STX8-1:9, LOC105377489, ZBED5-AS1, FTX, SNX3-AS1, Homo sapiens (human) Metazoan signal recognition particle RNA (ENSG00000275696.1), HNF1A-AS1, Homo sapiens (human) non-protein coding lnc-NCOA2-1:2, Homo sapiens (human) non-protein coding lnc-STX8-1:3, Homo sapiens (human) Metazoan signal recognition particle RNA (ENSG00000276493.1), Homo sapiens (human) Metazoan signal recognition particle RNA (ENSG00000237611.2), GOLGA2P5, Homo sapiens (human) Metazoan signal recognition particle RNA (ENSG00000275788.1), HDAC11-AS1, Homo sapiens (human) Metazoan signal recognition particle RNA (ENSG00000277385.1), LHFPL3-AS2, Homo sapiens (human) Metazoan signal recognition particle RNA (ENSG00000278640.1), Homo sapiens (human) Metazoan signal recognition particle RNA (ENSG00000278100.1), Homo sapiens (human) Metazoan signal recognition particle RNA (ENSG00000283636.1), Homo sapiens (human) non-protein coding lnc-KIAA0930-1:7, LOC107984948,
Homo sapiens (human) Metazoan signal recognition particle RNA (ENSG00000268154.2), Homo sapiens (human) HSALNT0279326, TSPOAP1-AS1, Homo sapiens (human) HSALNT0317441, LINC01524, Homo sapiens (human) non-protein coding lnc-CREG1-3:5
